Organism: Rattus norvegicus
Source: Gene Ontology annotations
Aspect: cellular component
Evidence codes: IEA electronic annotation; ISO sequence orthology; ISS sequence or structural similarity

Genes annotated directly (8):
- Icam2 (intercellular adhesion molecule 2): located in, IEA; ISO
- Dnm2 (dynamin 2): located in, ISS; IEA; ISO
- Flot1 (flotillin 1): located in, IEA; ISO
- Pstpip1 (proline-serine-threonine phosphatase-interacting protein 1): located in, IEA
- Spn (sialophorin): located in, ISS; IEA; ISO
- Bst1 (bone marrow stromal cell antigen 1): located in, IEA; ISO
- Icam5 (intercellular adhesion molecule 5): located in, IEA
- Pip5k1c (phosphatidylinositol-4-phosphate 5-kinase type 1 gamma): located in, IEA

Genes annotated directly: located in, ISO (6):
Selplg Myh9 Msn Flot2 Ezr Pip5k1b

Further genes annotated to more specific terms (1):
- Scimp (SLP adaptor and CSK interacting membrane protein)

GO term: uropod
A membrane projection with related cytoskeletal components at the trailing edge of a cell in the process of migrating or being activated, found on the opposite side of the cell from the leading edge or immunological synapse, respectively.
Identifier: GO:0001931
Synonyms: uropodium
Parent terms: is a plasma membrane bounded cell projection; part of cell trailing edge
Child terms with annotated genes: uropod membrane (2)
